Organism: Homo sapiens
Source: CellMarker 2.0
Tissue: Kidney
Condition: Recurrent renal cell carcinoma

Marker genes (2):
- MKI67 (marker of proliferation Ki-67): experiment (PMID 35121646)
- TOP2A (DNA topoisomerase II alpha): experiment (PMID 35121646)

Cell type: Profiling cell, Kidney, Recurrent renal cell carcinoma
Papers: Single-cell transcriptomics reveals a low CD27 T cell infiltrating state mediated by fibroblasts in recurrent renal cell carcinoma +. Journal for immunotherapy of cancer 2022 (PMID 35121646)
